Compound: ENZALUTAMIDE
Species: Homo sapiens
Database: Probes & Drugs

Targets (23):
- AR (androgen receptor): inhibitor, antagonist; biochemical pActivity 7.05; cellular pActivity 6.62; drug target
- CNR1 (cannabinoid receptor 1): biochemical pActivity 4.6
- GABRA1 (gamma-aminobutyric acid type A receptor subunit alpha1): biochemical pActivity 5.42
- GABRA2 (gamma-aminobutyric acid type A receptor subunit alpha2): biochemical pActivity 5.42
- GABRA3 (gamma-aminobutyric acid type A receptor subunit alpha3): biochemical pActivity 5.42
- GABRA4 (gamma-aminobutyric acid type A receptor subunit alpha4): biochemical pActivity 5.42
- GABRA5 (gamma-aminobutyric acid type A receptor subunit alpha5): biochemical pActivity 5.42
- GABRA6 (gamma-aminobutyric acid type A receptor subunit alpha6): biochemical pActivity 5.42
- GABRB1 (gamma-aminobutyric acid type A receptor subunit beta1): biochemical pActivity 5.42
- GABRB2 (gamma-aminobutyric acid type A receptor subunit beta2): biochemical pActivity 5.42
- GABRB3 (gamma-aminobutyric acid type A receptor subunit beta3): biochemical pActivity 5.42
- GABRD (gamma-aminobutyric acid type A receptor subunit delta): biochemical pActivity 5.42
- GABRE (gamma-aminobutyric acid type A receptor subunit epsilon): biochemical pActivity 5.42
- GABRG1 (gamma-aminobutyric acid type A receptor subunit gamma1): biochemical pActivity 5.42
- GABRG2 (gamma-aminobutyric acid type A receptor subunit gamma2): biochemical pActivity 5.42
- GABRG3 (gamma-aminobutyric acid type A receptor subunit gamma3): biochemical pActivity 5.42
- GABRP (gamma-aminobutyric acid type A receptor subunit pi): biochemical pActivity 5.42
- GABRQ (gamma-aminobutyric acid type A receptor subunit theta): biochemical pActivity 5.42
- KLK3 (kallikrein related peptidase 3): cellular pActivity 6.89
- NR1I2 (nuclear receptor subfamily 1 group I member 2): biochemical pActivity 5.43
- NR3C1 (nuclear receptor subfamily 3 group C member 1): cellular pActivity 4.7
- PGR (progesterone receptor): biochemical pActivity 5.49
- TBXA2R (thromboxane A2 receptor): biochemical pActivity 4.6
